# RNA cap binding complex

Organism: Homo sapiens
Source: Enrichr library Jensen COMPARTMENTS
Set type: proteins located in a subcellular compartment
Resource: http://compartments.jensenlab.org/

Genes (13):
AGO2 CYFIP1 EIF4E EIF4E1B EIF4E2 EIF4E3 NCBP1 NCBP2 NCBP2L NCBP3 PIWIL1 RAMAC RNMT
